Disease: xeroderma pigmentosum group E
Species: Danio rerio
Database: Alliance of Genome Resources disease annotations
Description: A xeroderma pigmentosum characterized by a mild phenotype that has material basis in homozygous mutation in the DDB2 gene on chromosome 11p11.
Identifier: DOID:0110846
Synonyms: Xeroderma Pigmentosum, Complementation Group E; Xeroderma Pigmentosum V; XP5; XPE; XP, Group E
Parent terms: is a xeroderma pigmentosum
Evidence codes: IEA electronic annotation

Associated genes (1):
- ddb2 (damage specific DNA binding protein 2): implicated via orthology, IEA based on DDB2 (Hsa), Ddb2 (Mmu)
